Organism: Mus musculus
Source: MSigDB 2026.2.Mm, GO biological process

Members (5):
- Foxi3 (forkhead box I3)
- Mir450b (microRNA 450b)
- Ptch1 (patched 1)
- Ptch2 (patched 2)
- Rbpj (recombination signal binding protein for immunoglobulin kappa J region)

Gene list: GOBP_EPIDERMAL_CELL_FATE_SPECIFICATION
epidermal cell fate specification
Exact source: GO:0009957
